ZNF260
Homo sapiens, miEAA, NPInter mature

microRNAs (30):
hsa-miR-101-3p, hsa-miR-130a-3p, hsa-miR-138-2-3p, hsa-miR-140-3p, hsa-miR-155-3p, hsa-miR-197-3p, hsa-miR-19a-3p, hsa-miR-19b-1-5p, hsa-miR-2053, hsa-miR-2054, hsa-miR-2115-3p, hsa-miR-23a-3p, hsa-miR-23b-3p, hsa-miR-3065-3p, hsa-miR-337-3p, hsa-miR-374a-3p, hsa-miR-485-3p, hsa-miR-499a-3p, hsa-miR-509-3p, hsa-miR-518d-3p, hsa-miR-518f-3p, hsa-miR-520c-3p, hsa-miR-526a-5p, hsa-miR-548p, hsa-miR-607,
hsa-miR-630, hsa-miR-7-1-3p, hsa-miR-7-2-3p, hsa-miR-921, hsa-miR-935
